abnormal dermis reticular layer collagen network
Mus musculus, Mouse Genome Informatics, Mammalian Phenotype annotations of single-gene genotypes

an anomaly in the amount or arrangement of the criss-crossing collagen fibers that form a strong elastic network normally arranged in parallel to the surface of the skin

Identifier: MP:0009826
Parent terms: is a abnormal dermis reticular layer morphology

Genes whose perturbation gives this phenotype (2):
- Fbn1 (fibrillin 1): Fbn1<Tsk>/Fbn1<+> PMID:10931876; Fbn1<Tsk>/Fbn1<tm2Rmz> PMID:10931876
- P3h1 (prolyl 3-hydroxylase 1): P3h1<tm1Dgen>/P3h1<tm1Dgen> PMID:20363744
